protein polyubiquitination
Aspergillus nidulans FGSC A4, Gene Ontology annotations

Addition of multiple ubiquitin groups to a protein, forming a ubiquitin chain.

Identifier: GO:0000209
Synonyms: protein polyubiquitinylation; protein polyubiquitylation
Parent terms: is a protein ubiquitination
Child terms with annotated genes: protein K63-linked ubiquitination (4); protein K48-linked ubiquitination (3); protein K11-linked ubiquitination (4)
Aspect: biological process
Evidence codes: IBA biological aspect of ancestor; IEA electronic annotation

Genes annotated directly (1):
- ANIA_03999 (ubiquitin-ubiquitin ligase HUL5): involved in, IBA; IEA

Genes annotated directly: involved in, IBA (20):
ANIA_00883 ANIA_01159 ANIA_01746 ANIA_01761 ANIA_02212 ANIA_02413 ANIA_02761 ANIA_02961 ANIA_03039 ANIA_04955 ANIA_05235 ANIA_05495 ANIA_05496 ANIA_05906 ANIA_07338 ANIA_10365 ANIA_10707 ANIA_10874 pex4 uvsJ

Genes annotated directly: involved in, IEA (5):
ANIA_00226, ANIA_00444, ANIA_01874, ANIA_03447, sconB

Further genes annotated to more specific terms (10):
- ANIA_00905 (putative anaphase-promoting complex component Cut20/Apc4)
- ANIA_03644 (E2 ubiquitin-conjugating protein MMS2)
- ANIA_04735 (putative anaphase-promoting complex subunit Apc5)
- ANIA_05351 (putative ubiquitin conjugating enzyme)
- ANIA_06906 (E3 ubiquitin-protein ligase PRP19)
- ANIA_08258 (E2 ubiquitin-conjugating protein UBC7)
- ANIA_08702 (E2 ubiquitin-conjugating protein UBC13)
- ANIA_10258 (anaphase promoting complex subunit 2)
- bimE
- hulA
